# Betamethasone Valerate

Organism: Homo sapiens
Source: Harmonizome dataset CTD Gene-Chemical Interactions
Set type: chemical
Association: gene-chemical associations by manual literature curation
Measurement: association by literature curation

A steroid ester that is betamethasone in which the hydroxy group at the 17alpha position has been converted to the corresponding pentanoate ester. (Chemical Entities of Biological Interest Ontology, CHEBI_31277)

Genes (9):
- CD40 (CD40 molecule)
- CD83 (CD83 molecule)
- CD86 (CD86 molecule)
- CSF2 (colony stimulating factor 2)
- IFNG (interferon gamma)
- IL2 (interleukin 2)
- IL3 (interleukin 3)
- IL4 (interleukin 4)
- IL5 (interleukin 5)

Link: http://ctdbase.org/detail.go?type=chem&acc=D001624
